regulation of defecation rhythm (GO:2000746)
Caenorhabditis elegans, WormEnrichr library GO Biological Process AutoRIF Predicted zscore

Set type: genes predicted for the term from their co-expression with genes already linked to it

Genes (200):
AC3.5, acn-1, acs-5, acy-3, adt-2, alh-3, alp-1, ampd-1, atgp-1, atn-1, bam-2, bar-1, bas-1, best-14, blmp-1, bre-1, C01B10.11, C05C8.7, C05D12.3, C14H10.3, C18B2.5, C18D11.1, C23H3.2, C26B9.5, C38H2.2,
catp-5, catp-7, ceh-18, cest-9.2, cgr-1, clh-1, cor-1, cpna-1, cpz-2, csq-1, ctsa-2, ctsa-3.1, D2092.4, dapk-1, dct-6, deb-1, dec-7, dhcr-24, dpy-31, dsc-4, eff-1, egl-15, egl-44, eps-8, ets-4,
exc-15, F07A11.4, F09B12.3, F13D11.4, F13D2.1, F14B8.5, F16F9.4, F21C10.7, F21D5.3, F36G3.1, F43B10.1, F44E2.4, F46H5.7, F49E2.2, F54D1.6, F55H12.3, F56D5.6, F56F10.1, fard-1, fbl-1, fdgt-1, fshr-1, fut-8, gas-1, gcp-2.1,
gei-1, glt-1, gly-5, gly-6, gon-1, gtnt-42, haf-4, haf-9, hex-2, him-4, hir-1, hpo-34, hrg-11.3, hum-4, hum-6, hum-8, ifb-1, ifb-2, ifd-1, ifo-1, ifp-1, inx-13, inx-15, inx-16, inx-5,
itx-1, K02G10.5, K04A8.1, K09A9.6, K09G1.1, kcc-2, kin-29, klf-1, kola-2, kola-5, lfe-2, lim-9, lron-9, M04C3.1, mab-31, mans-2, maph-1.1, math-26, mca-2, mct-3, mct-4, mlc-1, mlt-3, mlt-8, mnr-1,
mrp-1, mua-3, mua-6, mup-4, ncr-1, nekl-3, nep-17, nep-2, nep-22, nhl-1, nhr-8, nhx-2, nhx-8, nhx-9, nkb-3, nrfl-1, oac-46, pat-12, pat-2, pcp-1, pcp-3, pept-1, pes-7, pgp-3, pho-1,
plc-2, prmn-1, ptc-3, ptr-1, ptr-11, ptr-14, ptr-21, R07E3.1, R09H10.5, rig-6, rskn-2, scav-1, sma-5, smp-2, soc-2, spin-1, sptl-2, T03D8.6, T04B8.5, T08B1.1, T16G12.1, T19D12.1, T21C9.6, T23F2.2, tag-343,
tep-1, test-1, tmem-24, trak-1, tyr-6, unc-52, unc-82, unc-83, vab-19, vha-11, vha-15, vha-20, vha-5, wdr-62, xdh-1, Y102A11A.3, Y106G6H.1, Y16B4A.2, Y32F6B.1, Y43C5A.2, Y43F4A.1, Y54F10AM.8, Y57G11C.31, ZC190.4, zipt-13
